Organism: Mus musculus
Source: miEAA, miRPathDB GO Biological process mature

microRNAs (1):
- mmu-miR-2861

microRNA set: regulation of behavior
